ABaraaapaa
Caenorhabditis elegans, Alliance of Genome Resources curated wild-type expression

embryonic cell

Identifier: WBbt:0006359
Parent terms: is a embryonic cell

Genes expressed here (2):
- egl-18 (Putative transcription factor egl-18): (Nematoda Life Stage, in situ reporter) PMID:11532911
- elt-6 (Transcription factor elt-6): (Nematoda Life Stage, in situ reporter) PMID:11532911
